Organism: Rattus norvegicus
Source: Rat Genome Database disease ontology annotations
Evidence codes: ISO sequence orthology; ISS sequence or structural similarity

Genes annotated directly (1):
- Nlrp3 (NLR family, pyrin domain containing 3): ISO from OMIM; ISO from ClinVar PMID:11687797; ISS from MouseDO

Disease: CINCA syndrome
An autoimmune disease characterized by neonatal onset of cutaneous symptoms, chronic meningitis, and joint manifestations with recurrent fever and inflammation that has material basis in heterozygous mutation in the NLRP3 gene on chromosome 1q.
Identifier: DOID:0090029
Synonyms: CAPS3; chronic infantile neurological cutaneous and articular syndrome; chronic infantile neurological cutaneous articular syndrome; chronic infantile neurologic cutaneous and articular syndrome; chronic neurologic cutaneous and articular syndrome; CINCA
Parent terms: is a autosomal dominant disease; is a autoimmune disease; is a Cryopyrin-Associated Periodic Syndromes
